Trifascicular Block
Homo sapiens, Harmonizome dataset DisGeNET Gene-Disease Associations

Link: https://www.disgenet.org/browser/0/1/0/C0155707
Set type: disease
Association: gene-disease associations curated from genetic association studies
Measurement: genetic association by data aggregation from genome-wide association and other genetic association studies

Genes (23):
ABCC9, AKAP9, CACNA1C, CACNA2D1, CACNB2, CALM2, GPD1L, HCN4, KCND3, KCNE3, KCNE5, KCNJ8, LCT, PKP2, POMC, RANGRF, SCN10A, SCN1B, SCN2B, SCN3B, SCN5A, SLMAP, TRPM4
